# anterior/posterior axis specification

Organism: Danio rerio
Source: ZFIN single-gene phenotypes, by affected structure or process
Aspect: biological process

The establishment, maintenance and elaboration of the anterior/posterior axis. The anterior-posterior axis is defined by a line that runs from the head or mouth of an organism to the tail or opposite end of the organism.

Genes whose perturbation gives this phenotype (6):
- apc (APC regulator of WNT signaling pathway): (process quality) apc<hu745/hu745> ZDB-PUB-131108-17
- zic3 (zic family member 3 heterotaxy 1 (odd-paired homolog, Drosophila)): (disrupted) AB + MO1-zic3 ZDB-PUB-120202-3
- rela (RELA proto-oncogene, NF-kB subunit a): (disrupted) C32 + MO2-rela ZDB-PUB-110429-4
- poc5 (POC5 centriolar protein homolog (Chlamydomonas)): (disrupted) AB + MO2-poc5 ZDB-PUB-150203-2
- mcu (mitochondrial calcium uniporter): (disrupted) WT + MO1-mcu ZDB-PUB-130903-36
- bcl2l16 (BCL2 like 16): (disrupted) WT + MO2-bcl2l16 + MO4-tp53 ZDB-PUB-130903-36; (disrupted) WT + MO1-bcl2l16 + MO4-tp53 ZDB-PUB-130903-36

Further genes annotated to more specific terms (5):
her1, churc1, zeb2a, gon4lb, buc

Identifier: GO:0009948
Parent terms: is a axis specification; part of anterior/posterior pattern specification
Child terms with annotated genes: oocyte anterior/posterior axis specification (1); anterior/posterior axis specification, embryo (1); somite rostral/caudal axis specification (4); intracellular mRNA localization involved in anterior/posterior axis specification (1)
